# glycerophospholipid biosynthetic process

Organism: Arabidopsis thaliana
Source: Gene Ontology annotations
Aspect: biological process
Evidence codes: IBA biological aspect of ancestor

The chemical reactions and pathways resulting in the formation of glycerophospholipids, any derivative of glycerophosphate that contains at least one O-acyl, O-alkyl, or O-alkenyl group attached to the glycerol residue.

Genes annotated directly (3):
- PGPS2 (phosphatidylglycerolphosphate synthase 2): involved in, IBA
- AT3G45740 (hydrolase family protein / HAD-superfamily protein): involved in, IBA
- PGP1 (phosphatidylglycerolphosphate synthase 1): involved in, IBA

Further genes annotated to more specific terms (113):
- LPAT5 (lysophosphatidyl acyltransferase 5)
- PSD2 (phosphatidylserine decarboxylase 2)
- GPAT7 (glycerol-3-phosphate acyltransferase 7)
- XPL1 (S-adenosyl-L-methionine-dependent methyltransferases superfamily protein)
- AT5G24240 (phosphatidylinositol 4-kinase gamma-like protein)
- CK1
- PI4K GAMMA 4 (phosphoinositide 4-kinase gamma 4)
- PIP5K9 (phosphatidyl inositol monophosphate 5 kinase)
- AAPT2 (aminoalcoholphosphotransferase)
- LPAT2 (lysophosphatidyl acyltransferase 2)
- PI-4KBETA2 (phosphatidylinositol 4-OH kinase beta2)
- PNT1 (mannosyltransferase family protein)
- TOR (target of rapamycin)
- ARV1 (ARV1 family protein)
- PI4K GAMMA 7 (phosphoinositide 4-kinase gamma 7)
- AT2G32760 (UV radiation resistance-associated protein)
- AT5G62130 (Per1-like family protein)
- PSD1 (phosphatidylserine decarboxylase 1)
- AT5G14850 (Alg9-like mannosyltransferase family)
- AT5G17250 (Alkaline-phosphatase-like family protein)
- PLDP2 (phospholipase D P2)
- AT1G64460 (phosphatidylinositol 4-kinase gamma-like protein)
- PMEAMT (S-adenosyl-L-methionine-dependent methyltransferases superfamily protein)
- CCT1 (phosphorylcholine cytidylyltransferase)
- ATS1
- LPAT4 (lysophosphatidyl acyltransferase 4)
- PIP5K3 (1-phosphatidylinositol-4-phosphate 5-kinase 3)
- AT3G14205 (Phosphoinositide phosphatase family protein)
- FAB1D (FORMS APLOID AND BINUCLEATE CELLS 1A)
- AT5G64090 (hyccin)
- 5PTASE11 (inositol polyphosphate 5-phosphatase 11)
- CDS5 (cytidinediphosphate diacylglycerol synthase 5)
- AT3G58830 (haloacid dehalogenase (HAD) superfamily protein)
- PIP5K5 (phosphatidylinositol- 4-phosphate 5-kinase 5)
- AT2G48030 (DNAse I-like superfamily protein)
- GPAT2 (glycerol-3-phosphate acyltransferase 2)
- AT1G60890 (Phosphatidylinositol-4-phosphate 5-kinase family protein)
- AT1G63110 (GPI transamidase subunit PIG-U)
- FAB1B (phosphatidylinositol-4-phosphate 5-kinase family protein)
- PIP5K2 (phosphatidylinositol-4-phosphate 5-kinase 2)
- PSD3 (phosphatidylserine decarboxylase 3)
- RBL10 (RHOMBOID-like protein 10)
- AT5G46850 (phosphatidylinositol-glycan biosynthesis class X-like protein)
- MIPS1 (myo-inositol-1-phosphate synthase 1)
- AT1G51040 (Protein kinase superfamily protein)
- CLS (cardiolipin synthase)
- AT2G01690 (ARM repeat superfamily protein)
- AT1G26270 (Phosphatidylinositol 3- and 4-kinase family protein)
- AAPT1 (aminoalcoholphosphotransferase 1)
- PIPK10 (phosphatidylinositol phosphate kinase 10)
- AT4G09760 (Protein kinase superfamily protein)
- CDS4 (cytidinediphosphate diacylglycerol synthase 4)
- ATPI4K ALPHA (Phosphatidylinositol 3- and 4-kinase family protein)
- AT5G20840 (Phosphoinositide phosphatase family protein)
- AT1G53710 (Calcineurin-like metallo-phosphoesterase superfamily protein)
- FAB1C (FORMS APLOID AND BINUCLEATE CELLS 1C)
- AT3G01380 (sulfatase and phosphatidylinositolglycan class N domain-containing protein)
- AT1G73600 (S-adenosyl-L-methionine-dependent methyltransferases superfamily protein)
- GPAT1 (glycerol-3-phosphate acyltransferase 1)
- VPS34 (vacuolar protein sorting 34)
- AT5G21050 (hyccin)
- AT2G45990 (ribosomal RNA small subunit methyltransferase G)
- SETH1 (phosphatidylinositolglycan synthase family protein)
- VTC4 (Inositol monophosphatase family protein)
- AT2G35680 (Phosphotyrosine protein phosphatases superfamily protein)
- AT3G21530 (DNAse I-like superfamily protein)
- AT4G22305 (alpha/beta-Hydrolases superfamily protein)
- AT4G24160 (alpha/beta-Hydrolases superfamily protein)
- AT4G35530 (phosphatidylinositolglycan-like protein)
- emb1187 (Protein kinase superfamily protein)
- AT4G17910 (transferases, transferring acyl groups)
- AT3G47630 (translocator assembly/maintenance protein)
- AT1G17340 (Phosphoinositide phosphatase family protein)
- AT2G22530 (Alkaline-phosphatase-like family protein)
- PI-4KBETA1 (phosphatidylinositol 4-OH kinase beta1)
- SEC14 (Sec14p-like phosphatidylinositol transfer family protein)
- AT5G56610 (Phosphotyrosine protein phosphatases superfamily protein)
- CDS2 (cytidinediphosphate diacylglycerol synthase 2)
- SETH2 (UDP-Glycosyltransferase superfamily protein)
- PSS1 (phosphatidyl serine synthase family protein)
- CCT2 (phosphorylcholine cytidylyltransferase2)
- AT1G16040 (phosphatidylinositol-glycan biosynthesis class F-like protein)
- AT1G10900 (Phosphatidylinositol-4-phosphate 5-kinase family protein)
- AT1G13640 (Phosphatidylinositol 3- and 4-kinase family protein)
- PI4K GAMMA 1 (phosphoinositide 4-kinase gamma 1)
- PIS1 (phosphatidylinositol synthase 1)
- LPAT3 (lysophosphatidyl acyltransferase 3)
- FAB1A (1-phosphatidylinositol-3-phosphate 5-kinase FAB1A)
- ATS2 (Phospholipid/glycerol acyltransferase family protein)
- GPAT8 (glycerol-3-phosphate acyltransferase 8)
- PIP5K4 (phosphatidyl inositol monophosphate 5 kinase 4)
- AT4G26770 (Phosphatidate cytidylyltransferase family protein)
- AT1G74320 (Protein kinase superfamily protein)
- PECT1 (phosphorylethanolamine cytidylyltransferase 1)
- GPAT5 (glycerol-3-phosphate acyltransferase 5)
- PLDP1 (phospholipase D P1)
- PIP5K6 (Phosphatidylinositol-4-phosphate 5-kinase family protein)
- CDS1 (CDP-diacylglycerol synthase 1)
- AT3G56600 (phosphatidylinositol 4-kinase gamma-like protein)
- AT1G61280 (Phosphatidylinositol N-acetylglucosaminyltransferase, GPI19/PIG-P subunit)
- AT5G38360 (alpha/beta-Hydrolases superfamily protein)
- PIPK11 (Phosphatidylinositol-4-phosphate 5-kinase, core)
- AT5G35460 (uncharacterized protein)
- AT3G43220 (Phosphoinositide phosphatase family protein)
- AT3G57170 (N-acetylglucosaminyl transferase component family protein / Gpi1 family protein)
- GPAT3 (glycerol-3-phosphate acyltransferase 3)
- ATSAC1 (Phosphoinositide phosphatase family protein)
- PLMT (phospholipid N-methyltransferase)
- ARV2 (Arv1-like protein)
- PIP5K1 (phosphatidylinositol-4-phosphate 5-kinase 1)
- AT1G16560 (Per1-like family protein)
- PIS2 (Putative CDP-diacylglycerol-inositol 3-phosphatidyltransferase 2)
- AT1G11880 (transferases, transferring hexosyl groups)

Identifier: GO:0046474
Synonyms: glycerophospholipid anabolism; glycerophospholipid biosynthesis; glycerophospholipid formation; glycerophospholipid synthesis; phosphoglyceride biosynthesis; phosphoglyceride biosynthetic process
Parent terms: is a glycerophospholipid metabolic process; is a phospholipid biosynthetic process; is a glycerolipid biosynthetic process
Child terms with annotated genes: GPI anchor biosynthetic process (22); phosphatidylethanolamine biosynthetic process (11); phosphatidic acid biosynthetic process (7); phosphatidylglycerol biosynthetic process (11); phosphatidylcholine biosynthetic process (13); phosphatidylserine biosynthetic process (2); phosphatidylinositol biosynthetic process (6); CDP-diacylglycerol biosynthetic process (18); phosphatidylinositol phosphate biosynthetic process (40)
